Juvenile-Onset Still Disease
Homo sapiens, Harmonizome dataset DisGeNET Gene-Disease Associations

Link: https://www.disgenet.org/browser/0/1/0/C0087031
Set type: disease
Association: gene-disease associations curated from genetic association studies
Measurement: genetic association by data aggregation from genome-wide association and other genetic association studies

Genes (166):
ACP3, ACRBP, ADCY7, AKAP19, ALOX12, ANKRD55, ANKRD9, AOPEP, APOBEC3A, AQP9, AREG, ASAP1, ATXN2, AVL9, B4GALT5, BEND2, BLTP3B, BTG1, BTG3, C8B, C9orf72, CALD1, CAMSAP1, CCR3, CD14,
CD83, CD8B, CLU, CMTM2, COG6, CREM, CTLA4, CTTN, CXCL1, CXCR2, CXCR4, DAPK1, DDIT3, DUSP1, DUSP2, DUSP4, DYSF, EGF, EGR1, ELF2, ERBB2, ETNK1, ETV6, FAM20A, FAS,
FAXDC2, FCGR1A, FCHSD2, FOS, FOSB, FOSL2, FOXP1, GADD45A, GMPR, GNG11, GP1BB, H2AC8, H2BC8, HBEGF, HDAC9, HERPUD2, HLA-B, HLA-DRB1, HSPA6, IGF1R, IL1A, IL1B, IL1RN, IL2RA, IL2RB,
IL6, IL6R, ITGA2B, ITGB5, JAZF1, JMJD1C, JUN, KAT6B, KCNJ15, KLF4, KMT2A, KRAS, LACC1, LILRA5, LNPEP, LPP, LTBR, MAD1L1, MAFF, MAML2, MAP2, MAPK1, MDM2, MEX3C, MIF,
MS4A4A, MSN, MTSS1, MYZAP, NDEL1, NR4A2, NR4A3, NRG1, OLR1, OSM, PACSIN2, PCYT1B, PER1, PGM5, PLAUR, PLK2, PLOD2, PRICKLE2, PROS1, PRR5L, PTPN2, R3HDM2, RASGEF1B, RBM47, RERE,
RHOBTB1, RMI2, RNF103, RUNX1, SH3BGRL2, SIK1, SIPA1L1, SLC11A1, SLC22A16, SLC2A3, SMAD3, STAB1, STAT1, STAT3, STAT4, STIM1, TAPBP, TCF7L2, TFDP1, TFPI, THBS1, TIMMDC1, TNFAIP6, TNFAIP8, TNFRSF10C,
TNIK, TP53, TREML1, TTLL5, TUBB2A, TYK2, UBE2E1, UBE2L3, UBE3C, UCP1, WASF3, WWOX, ZBTB7C, ZFAND3, ZFC3H1, ZFP36L1
